Organism: Homo sapiens
Source: Harmonizome

tert-rmrp complex: TERT
  A ribonucleoprotein complex that has RNA-directed RNA polymerase (RdRP) activity, and is composed of telomerase reverse transcriptase (TERT) and the non-coding RNA component of mitochondrial RNA processing endoribonuclease (RMRP). (Gene Ontology, GO_1990572)
u6atac snrnp: SART3
  A ribonucleoprotein complex that contains small nuclear RNA U6atac. (Gene Ontology, GO_0005691)
translocon complex: ARL6IP1, SSR3, SSR4
  A protein complex that constitutes a specific site of protein translocation across the endoplasmic reticulum, which involves the signal recognition particle receptor. The complex contains a core heterotrimer of alpha, beta and gamma subunits, and may contain additional proteins. (Gene Ontology, GO_0071256)
stereocilium bundle: DOCK4, IDO1, TRPA1, USH2A
  An actin-based, cross-linked cellular protrusion on the apical surface of auditory and vestibular hair cells. Stereocilium bundles act as mechanosensory organelles by responding to fluid motion or fluid pressure changes. (Gene Ontology, GO_0032421)
ferritin complex: FTH1, FTL
  A protein complex that binds iron and acts as a major iron storage system. Intracellular and extracellular ferritin complexes have different ratios of two types of ferritin monomer, the L (light) chain and H (heavy) chain. (Gene Ontology, GO_0070288)
cuticular plate: KNCN, SPTA1, SPTAN1, SPTBN1
  A dense network of actin filaments found beneath the apical cell surface of hair cells, and into which stereocilia are inserted. (Gene Ontology, GO_0032437)
synaptobrevin 2-snap-25-syntaxin-1a complex: NAPA, STX1A, VAMP2
  A SNARE complex that contains synaptobrevin 2 (VAMP2), SNAP-25, and syntaxin 1a (or orthologs thereof). (Gene Ontology, GO_0070044)
senescence-associated heterochromatin focus: CDKN2A, HMGA1, HMGA2
  A transcriptionally-silent heterochromatin structure present in senescent cells. Contains the condensed chromatin of one chromosome and is enriched for histone modifications. Thought to repress expression of proliferation-promoting genes. (Gene Ontology, GO_0035985)
u2 snrnp: PHF5A, SF3A1, SNRPA1, SNRPB2, SNRPE, SNRPN
  A ribonucleoprotein complex that contains small nuclear RNA U2. (Gene Ontology, GO_0005686)
chop-c/ebp complex: CEBPB, DDIT3
  A heterodimeric protein complex that is composed of the transcription factor CHOP (GADD153) and a member of the C/EBP family of transcription factors. (Gene Ontology, GO_0036488)
multi-eif complex: EIF2S1
  A multifactor complex composed of multiple translation initiation factors and the initiatior tRNAiMet, which is ready to bind to the small (40S) ribosome to form the 43S preinitiation complex. In S. cerevisiae, this complex is composed of eIF1, eIF2, eIF3, and eIF5. (Gene Ontology, GO_0043614)
g-protein coupled receptor homodimeric complex: GRM1
  A protein complex that contains two G-protein coupled receptors (GPCRs) of the same subtype. Formation of a GPCR homodimer may be important for the transport of newly formed receptors to the cell surface, and the function of the receptor. (Gene Ontology, GO_0038038)
ipaf inflammasome complex: CASP1, CASP12, CASP4, CASP5, NLRC4
  A protein complex that consists of three components, IPAF, NAIP and caspase-1, and includes among its functions the sensing of flagellin derived from Legionella pneumophila, Salmonella typhimurium, Pseudomonas aeruginosa and Shigella flexneri. (Gene Ontology, GO_0072557)
c-fiber: CCL2, PRPH, SCN10A, SCN11A
  The axon of a dorsal root ganglion cell that are responsive to pain and temperature. C-fibers are small in diameter (0.2-1.5 um) and unmyelinated. (Gene Ontology, GO_0044299)
checkpoint clamp complex: HUS1, HUS1B, RAD1, RAD9A, RAD9B
  Conserved heterotrimeric complex of PCNA-like proteins that is loaded onto DNA at sites of DNA damage. (Gene Ontology, GO_0030896)
6-phosphofructokinase complex: PFKL, PFKM
  A protein complex that possesses 6-phosphofructokinase activity; homodimeric, homooctameric, and allosteric homotetrameric forms are known. (Gene Ontology, GO_0005945)
host cell nucleus: TMEM229A
  A membrane-bounded organelle as it is found in the host cell in which chromosomes are housed and replicated. The host is defined as the larger of the organisms involved in a symbiotic interaction. (Gene Ontology, GO_0042025)
bcl3/nf-kappab2 complex: BCL3, NFKB2
  A protein complex containing one Bcl protein and one or more copies of NF-kappaB2; formation of complexes of different stoichiometry depends on the Bcl3:NF-kappaB2 ratio, and allow Bcl3 to exert different regulatory effects on NF-kappaB2-dependent transcription. (Gene Ontology, GO_0033257)
lamin filament: EIF6, LMNA, LMNB1, LMNB2, NARF
  Any of a group of intermediate-filament proteins that form the fibrous matrix on the inner surface of the nuclear envelope. They are classified as lamins A, B and C. (Gene Ontology, GO_0005638)
bloc-2 complex: HPS3, HPS5, HPS6
  A protein complex required for the biogenesis of specialized organelles of the endosomal-lysosomal system, such as melanosomes and platelet dense granules. The human complex contains the Hps3, Hps5, and Hps6 proteins; the mouse complex contains ru2 and ru. (Gene Ontology, GO_0031084)
succinate-coa ligase complex (gdp-forming): SUCLG1, SUCLG2
  A heterodimeric enzyme complex, usually composed of an alpha and beta chain. Functions in the TCA cycle, hydrolyzing succinyl-CoA into succinate and CoA, thereby forming GTP. (Gene Ontology, GO_0045244)
ndc80 complex: NDC80, NUF2, SPC24, SPC25
  A protein complex conserved among eukaryotes that forms part of the kinetochore and plays an essential role in forming stable kinetochore-microtubule attachments. The complex contains proteins known in several species, including budding and fission yeasts, as Ndc80p, Nuf2p, Spc24p, and Spc25p. In vertebrates it is part of the outer plate of the kinetochore. (Gene Ontology, GO_0031262)
t-utp complex: UTP4, HEATR1, NOL11, UTP15
  A protein complex that forms a subcomplex of the 90S preribosome and is required for the subsequent assembly of the rest of the preribosome. In S. cerevisiae, it is composed of Utp5p, Utp4p, Nan1p, Utp8p, Utp9p, Utp10 and Utp15p. (Gene Ontology, GO_0034455)
trna (m1a) methyltransferase complex: TRMT61A, TRMT61B
  A protein complex involved in the catalysis of the formation of the modified nucleotide 1-methyladenosine (m1A) in tRNA. In yeast, it is a heterotetramer of two subunits, Gcd10p and Gcd14p, while in bacteria and archaea it is a homotetramer. (Gene Ontology, GO_0031515)
axonemal microtubule: ARFGEF2, ARL6, CEP162
  A microtubule in the axoneme of a eukaryotic cilium or flagellum; an axoneme contains nine modified doublet microtubules, which may or may not surround a pair of single microtubules. (Gene Ontology, GO_0005879)
tubulin complex: BICD1, MAPT, TPT1
  A heterodimer of tubulins alpha and beta that constitutes the protomer for microtubule assembly. (Gene Ontology, GO_0045298)
mannosyltransferase complex: DPM1, DPM2, DPM3
  A complex that posseses mannosyltransferase activity. (Gene Ontology, GO_0031501)
microspike: EZR, PROM2
  A dynamic, actin-rich projection extending from the surface of a migrating animal cell. (Gene Ontology, GO_0044393)
g-protein coupled receptor complex: GABBR1, GABBR2, GRM1
  A protein complex that contains G-protein coupled receptors. (Gene Ontology, GO_0097648)
kinetochore microtubule: CLASP1, CLASP2, KIF18A, KNTC1, RAB11A, ZW10
  Any of the spindle microtubules that attach to the kinetochores of chromosomes by their plus ends, and maneuver the chromosomes during mitotic or meiotic chromosome segregation. (Gene Ontology, GO_0005828)

Collection: GO Cellular Component Annotations 2015
